Organism: Homo sapiens
Source: Harmonizome dataset CORUM Protein Complexes
Set type: protein complex
Association: protein-protein complex associations from curated complexes
Measurement: association by literature curation

Genes (8):
BCOR, HSPA8, KDM2B, PCGF1, RING1, RNF2, RYBP, SKP1

Gene list: BCOR complex
Link: http://mips.helmholtz-muenchen.de/genre/proj/corum/complexdetails.html?id=1178
